regulation of postsynapse organization
Danio rerio, Gene Ontology annotations

Any process that modulates the physical form of a postsynapse.

Identifier: GO:0099175
Synonyms: regulation of postsynapse organisation; regulation of postsynapse structure
Parent terms: is a regulation of synapse organization
Regulates: regulates postsynapse organization
Child terms with annotated genes: regulation of dendritic spine morphogenesis (8); regulation of postsynapse assembly (4); regulation of postsynaptic density organization (2)
Aspect: biological process
Evidence codes: IBA biological aspect of ancestor; IEA electronic annotation

Genes annotated directly (4):
- abhd17ab (abhydrolase domain containing 17A, depalmitoylase b): involved in, IBA
- abhd17c (abhydrolase domain containing 17C, depalmitoylase): involved in, IBA
- tanc1a (tetratricopeptide repeat, ankyrin repeat and coiled-coil containing 1a): involved in, IBA
- vps35 (VPS35 retromer complex component): involved in, IEA

Further genes annotated to more specific terms (11):
- lzts3a (leucine zipper, putative tumor suppressor family member 3a)
- lrrc4ba (leucine rich repeat containing 4Ba)
- lrrc4bb (leucine rich repeat containing 4Bb)
- arhgap32b (Rho GTPase activating protein 32b)
- sipa1l1 (signal-induced proliferation-associated 1 like 1)
- arhgap32a (Rho GTPase activating protein 32a)
- arhgap44a (Rho GTPase activating protein 44a)
- caprin2 (caprin family member 2)
- lzts3b (leucine zipper, putative tumor suppressor family member 3b)
- cpeb3 (cytoplasmic polyadenylation element binding protein 3)
- arhgap33 (Rho GTPase activating protein 33)
